Kinase: TTBK2 (tau tubulin kinase 2)
Organism: Homo sapiens
Source: KEA3, prePPI library
Content: binding partners predicted by PrePPI

Interacting proteins (253):
CDK20, MAP2, CAMKK2, EPHA10, SLK, STK11, SRPK2, PRKCE, TAOK1, PRKCG, CSNK1G3, PRKACB, TOR1AIP1, MAP4K1, PAK4, MAP3K9, GUCY2F, BMPR2, MAP3K12, MAST3, CAMK2A, CSNK1G1, GRK2, SIK1, CCNT1,
TNIK, PRKD1, YWHAH, DMPK, CDK2, MAP2K1, ILK, MATK, ACVR1B, IRAK1, ALK, DCLK2, PRKAA1, CDK13, YWHAB, MAP3K4, ULK2, PDPK1, CDKL1, CDC42BPA, MAST1, RPS6KA3, CASK, BRAF, RPS6KA2,
PPP1R12A, CHEK1, KALRN, CAMKK1, CAMK2D, NUAK2, WNK3, MAP4K5, GSK3B, BLK, DYRK1B, FER, PRKD2, DYRK1A, FRK, PRKAR2B, CDK11B, STK24, MAPK6, STK38L, CDK14, CCNA2, CDK1, EGFR, DDR1,
MAST4, ANKRD17, NEK9, CUL1, TTBK2, MAP3K14, CEP164, CRK, MAP3K5, TEX14, SYK, PAK3, PRKCZ, SGK1, CSNK1G2, FYN, KLHL12, ULK4, HSPA4, ROCK2, AKT3, CDK15, STK25, BCR, CSNK2A2,
NEK4, JAK2, TRIB3, MADD, GSK3A, DAPK3, SGK3, MAP3K8, PTEN, TNNI3K, SRPK1, PPP1R12B, YWHAG, DAPK1, MAP3K3, KIT, CAMK1, MAP3K20, ITK, ATM, CHUK, NUAK1, MAPK4, RASA1, CSNK1E,
DSTYK, CSNK1A1, MAPK8, BMX, PAK2, PAK1, ACVR1C, TBCK, AMHR2, BUB1, CIT, ABL2, MAP2K3, MAPK14, PKN1, NEK1, CLK4, PRKAR1B, MAPKAPK5, TRIB1, CSNK2A1, MAP2K6, CDC42BPG, KIDINS220, GARRE1,
ESYT2, SIK2, HIPK2, RPS6KC1, ABL1, PRKCB, RAF1, JAK3, CDK9, TEC, CDK5, AKT1, JAK1, KSR2, LIMK1, MAST2, STK4, PHKG2, AKT2, TLK1, EP300, CDK5R1, IKBKB, CAMK2G, ROR1,
CLK2, PRKCI, RYK, YWHAZ, COPS5, DDR2, YWHAQ, PRKCD, FGFR2, LYN, MAP4K3, MAP3K2, MAP3K11, CSNK2A3, DAPK2, PHKG1, CAMK2B, NKTR, APP, TTBK1, VRK3, BTRC, MAPK15, ZWINT, MAP3K10,
LATS1, PTK2, CDKL3, CLK3, ERN2, BMPR1A, SFN, AURKA, TRAF6, PRKCA, RPS6KA4, KSR1, PKMYT1, PKN2, PRKCQ, SPEG, SGK2, PTK2B, HIPK1, MOK, PLK1, ROCK1, STAT1, GRK5, MARK2,
INSR, CSNK1D, STK3, FGFR4, MAPK1, PLK2, CDK6, LTK, MAP2K7, PIM1, ABI1, PLS3, ESR1, SIK3, NLK, TGFBR1, TSSK1B, MKNK1, LATS2, MYLK, PRKACA, MAP2K5, MAP3K7, SRC, IGF1R,
RPS6KB1, RPS6KA5, YWHAE
